Organism: Mus musculus
Source: RegNetwork

Targets (11):
- Il12a (interleukin 12a)
- Il12b (interleukin 12b)
- Il18 (interleukin 18)
- Il1a (interleukin 1 alpha)
- Il1b (interleukin 1 beta)
- Il23a (interleukin 23, alpha subunit p19)
- Il6 (interleukin 6)
- Jun (Jun proto-oncogene, AP-1 transcription factor subunit)
- Nos2 (nitric oxide synthase 2, inducible)
- Smad4 (SMAD family member 4)
- Tnf (tumor necrosis factor)

Regulator: Mapk10 (mitogen-activated protein kinase 10)
